# positive regulation of neuron maturation (GO:0014042)

Organism: Homo sapiens
Source: miEAA, GO Annotations indirect mature

microRNAs (9):
hsa-miR-129-5p, hsa-miR-153-5p, hsa-miR-203a-3p, hsa-miR-3978, hsa-miR-589-3p, hsa-miR-6760-3p, hsa-miR-6835-3p, hsa-miR-7850-5p, hsa-miR-93-5p
